Set: dermatomycosis
Species: Homo sapiens
Database: Harmonizome dataset DISEASES Text-mining Gene-Disease Association Evidence Scores
Description: A cutaneous mycosis that results_in fungal infection located_in skin or of its appendages, has_material_basis_in Ascomycota fungi other than the dermatophytes. (Human Disease Ontology, DOID_1563)
Set type: disease
Association: gene-disease associations from automated text-mining of biomedical literature
Measurement: association by text-mining

Genes (29):
POLR2B, RGMB, MSMO1, RPS3, ALDOC, ALDOB, ALDOA, B4GALNT2, TPT1, MTTP, CCL13, CMA1, REL, IFNG, CCL5, APOLD1, PKLR, USP9X, CABIN1, CAT, PKM, LYZ, CD19, TIMP1, IL10,
FN1, CD68, SMUG1, MMP2
